Disease: Lung Injury
Species: Homo sapiens
Database: Comparative Toxicogenomics Database
Identifier: MESH:D055370

Marker or mechanism genes (19):
- ACE (angiotensin I converting enzyme): PMID 16001071, 33007385
- ACE2 (angiotensin converting enzyme 2): PMID 16001071, 19864379, 20484496, 33007385
- ALB (albumin): PMID 30953400
- CCL2 (C-C motif chemokine ligand 2): PMID 19762220
- CCL3 (C-C motif chemokine ligand 3): PMID 19762220
- CCL4 (C-C motif chemokine ligand 4): PMID 19762220
- CCL5 (C-C motif chemokine ligand 5): PMID 39746565
- CYP1A1 (cytochrome P450 family 1 subfamily A member 1): PMID 24893714, 25703676
- CYP1A2 (cytochrome P450 family 1 subfamily A member 2): PMID 25703676
- FOXP3 (forkhead box P3): PMID 28630656
- HMOX1 (heme oxygenase 1): PMID 17365036
- IL6 (interleukin 6): PMID 19762220
- MME (membrane metalloendopeptidase): PMID 21114838
- PARP1 (poly(ADP-ribose) polymerase 1): PMID 16127429
- PDGFD (platelet derived growth factor D): PMID 25280005
- TLR4 (toll like receptor 4): PMID 22300504
- TNC (tenascin C): PMID 18978301
- TNF (tumor necrosis factor): PMID 2518282, 26243812, 34255241
- TNFRSF1A (TNF receptor superfamily member 1A): PMID 10781441

Therapeutic target genes (13):
- ACE (angiotensin I converting enzyme): PMID 16001071, 33007385
- ACE2 (angiotensin converting enzyme 2): PMID 16001071, 19864379, 20484496, 33007385
- AHR (aryl hydrocarbon receptor): PMID 25831079
- ELF3 (E74 like ETS transcription factor 3): PMID 21709667
- FGF7 (fibroblast growth factor 7): PMID 18385170
- MKLN1 (muskelin 1): PMID 38460002
- MT2A (metallothionein 2A): PMID 18528683
- NGF (nerve growth factor): PMID 20075049
- NTRK1 (neurotrophic receptor tyrosine kinase 1): PMID 20075049
- POR (cytochrome p450 oxidoreductase): PMID 33033841
- SIRT1 (sirtuin 1): PMID 24633890
- TGFA (transforming growth factor alpha): PMID 11919079
- TNF (tumor necrosis factor): PMID 2518282, 26243812, 34255241
